Glycinergic neurons
Homo sapiens, PanglaoDB

Organ: Brain
Germ layer: Ectoderm

Canonical markers (2):
SLC32A1, SLC6A9
